Organism: Mus musculus
Source: CellMarker 2.0
Tissue: Small intestinal crypt
Condition: normal

Marker genes (1):
- Lgr5 (leucine rich repeat containing G protein coupled receptor 5): review (PMID 30712869)

Cell type: Epithelial stem cell, Small intestinal crypt
Cell Ontology: CL:0000034
Papers: Identification of Enteroendocrine Regulators by Real-Time Single-Cell Differentiation Mapping. Cell 2019 (PMID 30712869)
